Organism: Homo sapiens
Source: ChEA3, ARCHS4 co-expression library
Content: the 300 genes whose expression follows the factor's most closely across public RNA-seq samples

Co-expressed genes (300):
SRP9, MTND3P5, U2AF2, PRKCSH, MINK1, NACC1, ZC3H7B, UPF1, BAG6, HDGF, NELFB, ZNF891, PRRC2A, HNRNPL, CAPNS1, HNRNPUL1, DVL1, GNB1, NFE2L1, CENPB, DAZAP1, INPPL1, PRKACA, INTS1, MGAT4B,
MTCO3P44, SBF1, TRAF7, GSTA4, PRPF19, CLUH, EIF4G1, PPP6R1, ATXN7L3, SSBP2, TAOK2, MAP2K2, GANAB, SKI, HNRNPUL2, ARF3, TLE5, GSK3A, SCAF1, CXADR, MOGS, EIF4E, CHMP4B, CIC, TMEM259,
MLLT11, DNM2, CDC42BPB, DNAJC5, KIF1C, CSNK1G2, ZNF598, ARHGDIA, IRAK1, AKT1, SNRNP70, SUPT6H, SKP1, BTBD2, LRRC59, CTDNEP1, VARS1, PTPA, PPP1R9B, EEF2, SCRIB, ACTN4, CARM1, YBX1, GATAD2A,
SZRD1, LASP1, CCDC90B, PRR12, ATN1, LSM14B, MYO1C, MLLT1, MAP7D1, RAD23B, KDM5C, TAF7, PKN1, MTA1, SF3A1, TRIM28, GNB2, MYH9, HNRNPUL2-BSCL2, ERF, LMNB2, NOP9, KPNB1, PBX2, INCENP,
RAB1A, SPATA6L, DYNLL2, SDF4, ZNF141, TLN1, RAB5C, NUCB1, REXO1, CLSTN1, MTA2, MPRIP, RPS6KA4, MORF4L1, BLTP2, CALM3, RO60, PDAP1, DDX5, FBXL19, CIZ1, CSNK1A1, HIRA, SRSF6, SF3A2,
PIEZO1, SEPTIN9, NCOR2, PIP5K1C, ATP6V0C, RAB35, FLII, EPN1, TKT, LAMP1, VTA1, SH3GL1, ATP1A1, AP3D1, ANXA11, ACTR10, UBTF, KLF16, ZFAND3, ABHD17A, ZNF865, SF1, GPBP1, ANAPC13, STRN4,
UBE2M, MARCHF6, EIF1B, MAZ, FAM120A, RANGAP1, GRINA, PPP1R12C, NREP, SART1, BTF3L4, GIPC1, PLCB3, GLYR1, PSMD3, SRRM2, CD151, DCAF15, LZTS2, GNAI2, SLC4A2, HSPE1-MOB4, P4HB, NOMO2, KLHL7,
NCLN, FLNA, TYW5, GNAI3, TIGD1, RSPRY1, YKT6, PTPN23, PKM, EFCAB6, FNBP1L, NXNL2, HNRNPAB, TRIM8, INF2, MRPL42, SYMPK, TAF15, HDLBP, PGAP6, MFN2, DNAJB2, PNPLA6, EIF3B, PLEKHM2,
ERGIC1, ACTN1, DAB2IP, TBC1D9B, ATAD3A, ANKRD52, ZMIZ2, RPL28, CALR, TFE3, RAB18, AP1B1, HDAC2, ZNF22, RRBP1, EHBP1L1, GCN1, PLXNB2, NIBAN2, ZNF512B, PAIP2, ZNF286A, PITPNM1, MORF4L2, ARFGAP1,
CLPTM1, MAPKAPK2, UBE2V2, ZNF787, FBRS, AP2A1, ANKRD20A19P, BCL9L, CRTAP, SH3BP5L, CD81, LHFPL5, ZDHHC8, ZFAND6, APP, RAB1B, PTBP2, WSB1, RPL23AP42, MARK2, CEP170B, RPL12, SMG5, ZNF626, GIT1,
STK11, DLST, INO80E, TNRC18, ATP2A2, MOB4, RANBP17, COPS4, APH1A, VBP1, REPIN1, RNF187, DGKZ, STMN1, IGFL4, SLC2A4RG, WIZ, PCNX3, CSNK1D, SSRP1, ATP6V1G1, PSMA3, EIF5A, SUMO1, YWHAG,
PABPN1, NOC2L, ANAPC2, ESRRA, SOX11, ACIN1, RPS9, WDTC1, H3-3B, TBL1XR1, SND1, CNOT12, FBRSL1, PXN, TMEM63B, FAM168B, XCL2, CNBP, ZBTB7B, DDX54, CAPN1, OGFR, FGF13, SLC27A4, ASB3

Transcription factor: ZNF140 (zinc finger protein 140)
